cysteine-type endopeptidase activity
Candida dubliniensis CD36, Gene Ontology annotations

Catalysis of the hydrolysis of internal, alpha-peptide bonds in a polypeptide chain by a mechanism in which the sulfhydryl group of a cysteine residue at the active center acts as a nucleophile.

Identifier: GO:0004197
Synonyms: thiol endopeptidase activity
Parent terms: is a endopeptidase activity; is a cysteine-type peptidase activity
Child terms with annotated genes: calcium-dependent cysteine-type endopeptidase activity (1)
Aspect: molecular function
Evidence codes: IEA electronic annotation

Genes annotated directly (1):
- MCA1 (Ca(2+)-dependent cysteine protease): enables, IEA

Further genes annotated to more specific terms (1):
RIM13
